Organism: Homo sapiens
Source: ChEA3 tissue library, cervix
Content: genes co-expressed with the factor in samples of this tissue

Co-expressed genes (299):
ARFGEF1, CDC42BPA, TBC1D9, CIBAR2, BLTP1, UTRN, DYNC2H1, VPS54, GRIA1, DST, ZNF704, VIRMA, TBC1D5, UBR5, RP11-64D22.1, SOS1, BRD10, LPP, TBCEL, CCDC50, AC007000.10, AFF4, GOLGB1, AKAP9, RP11-443F16.1,
CASD1, CEP120, NR1D2, ZBTB44, RP11-586E1.1, CBLB, RP3-509L4.3, WDR26, FHIP2A, MYCBP2, ANKIB1, RTKN2, GOPC, JMY, SNX13, TMEM64, CDK13, SENP6, DOP1A, TTC3, SLC68A2P, RP11-406H23.5, PPFIBP1, SDK1, RBFOX2,
PAPPA, MED13L, SLC35F5, EYA2, INTS8, MYO5A, AC139103.1, RBL2, ZMYM2, STK38, MYO6, HIPK3, PANK3, SETBP1, RGR, MAN1A2, USP34, RHOBTB3, SMARCA2, MAP3K3, AC074367.1, RANBP2, BRAF, MED13, PCMTD1,
HSPE1P28, KLHL24, ARHGAP42, DYNC1LI2, RP4-620E11.4, RP1-308E4.1, SUDS3, ARHGAP5, MPDZ, PSD3, RP5-1042K10.12, HSPE1P13, MKRN5P, USP25, DLC1, RP11-403E24.1, CHD9, PTPRK, LRP6, MED23, SNTB2, EXOC6B, KIAA0232, RIC1, TIMM9P2,
RP11-315D13.1, TRIM37, KCNS2, FAT4, LRIG1, NBAS, OR7E59P, VPS13B, NCOA3, ATG2B, AP000705.8, SYNE2, PHF3, RP11-814E24.3, MIB1, ARHGAP21, TP53INP1, CTD-3236F5.1, PTPN4, LRCH1, SESN3, TNS3, GTF2I, PDSS1P1, LRIG3,
EVC, MON2, RIPK1, UBR2, ZFYVE9, REV3L, ZNF532, ACKR4, OR11A1, USP32, DNAAF9, TBCK, KCNS3, ARHGAP35, GPR52, PPP1R12A, CCSER2, CDK4P1, RRM2B, PPP2R3A, DNAJC13, AKAP11, TMEM65, MAGI3, NDUFAF4P4,
NCAM2, DOCK1, SULT1C5P, DMXL1, USP47, C1orf21, SCAF8, DENND4C, GOLGA4, BPTF, ERBIN, DENND1B, DEFB122, CYP46A1, FAM13B, NRIP1, ZNF318, KRIT1, MDGA1, MID1, ITGAV, WDFY3, CRYBG3, UBXN7, KIF13A,
SRMP2, SHPRH, ZNF841, TAS2R39, ZNF862, KANSL1L, STX19, CCDC144BP, RP11-511H9.3, FBXO15, MTMR10, YAP1, CBX5P1, ARHGAP32, DGKH, PHIP, RAD17, GPR161, USP40, ATP6V1G1P7, TRPM7, RP3-399J4.4, ABAT, PDE6C, SMG6,
RNF19A, B3GALNT2, UBE3A, ZNF252P, BBOX1, ARHGEF12, MBTD1, ZBTB41, HEATR5B, KLHDC2, TAS2R64P, EPHA4, PCMTD2, RB1CC1, LMBR1, ZNF444P1, EDEM3, TRIM2, NYNRIN, MEIS2, RP11-177N22.2, RNF217, PDP1, RP11-219A15.1, DPY19L2P1,
MTAPP2, PTPN13, MAP4K5, CKMT2, TTC21B, SMCHD1, HHIPL1, SIPA1L2, MTR, IGFL3, MTCYBP32, ZNF572, EPS15, VPS8, ASH1L, IFT80, CRACR2A, KDM5A, RP11-568G11.4, BRWD1, GLI3, ERCC6L2, AC124914.3, SNRPGP4, RMDN1,
UBN2, RIMKLBP2, PIKFYVE, BEND6, ZMAT3, MYOF, TNRC6A, REV1, ELK4, FCF1P5, PARD3, USP24, PDE5A, TIA1, FAM8A1, CYTH3, CALHM5, ZNF33BP1, WWP1, STAG1, ACAP2, PTPN21, AP004289.2, TMEM131, TNKS2,
OXR1, SNX30, WNT5B, LAMB1, NTPCR, ZSCAN30, MCM9, DOCK7, LUC7L2, DSTYK, AC073052.1, TMEM14EP, ANGPT1, RP11-601H16.1, LMO4, TLE1, CEP350, METTL21AP1, RPS20P15, PIK3CA, TRAPPC11, TDRD9, KMT2C, EIF1AXP2

Transcription factor: NCOA2 (nuclear receptor coactivator 2)
